Organism: Homo sapiens
Source: Harmonizome dataset Klijn et al., Nat. Biotechnol., 2015 Cell Line Gene Expression Profiles
Set type: cell line
Association: gene-cell line associations by differential expression of gene across cell lines
Measurement: gene expression by RNA-seq

High expression (1133):
FAM87B, SNORA64, ANPEP, PRKAG2, LRRC41, ITGA10, SPIRE1, RIPK4, TXLNA, SYNGAP1, SIRT5, GEMIN2P2, MAP3K20-AS1, PRELID3A, NOL7, DDR2, DCDC2B, CDC25C, ARTN, ZNF786, HAPSTR1, MIR23AHG, PLEKHF1, GPR179, SPAG9,
PHF1, FKBPL, PLCD1, SCAND2P, SEC31A, MYBL1, GABBR1, MAP3K20, PAQR5, DOCK10, NCKAP1, TRAM2-AS1, BCAR3, SH2D5, MAP2K2, LOX, AZIN2, CHMP1B, PIP5KL1, LOC100133039, LY6G5B, PCSK4, MPPE1, NPHP3-ACAD11, LOC145694,
MCUR1, UBE2Q2, SLC5A3, MAST2, EIF3C, SNORD55, GOLGA3, LOC100129046, PLCE1, BAG6, TMEM234, LARP6, RIOK2, UNC45A, ATP6V0E2-AS1, CHST3, LOC155060, CCHCR1, TRIM65, CTSB, LOC642852, MINAR1, SCNN1D, SLC39A14, JAK1,
ARL10, CUL7, ZBTB11-AS1, GNL1, GLTP, AFG3L2, SNX9, DNAJC10, ABCF1, PARP6, RAPGEF6, ACAD11, RGS3, BAP1, ZSCAN26, MIRLET7BHG, SUSD5, TPT1-AS1, PAXIP1, NKX3-1, SKIC3, LOC100507437, CDCP1, CHFR, SEC14L1,
MYH15, PAXIP1-AS2, ARHGAP24, CSF1, PRR7, IQGAP1, SEMA4B, RANBP9, SLC38A12, FAM86HP, ZNF621, RNF145, PTPRG, PPP1R9B, ERAP1, SNAPC2, ANKRD28, PGBD1, CRIPAK, BTBD1, LYSMD3, SIN3A, NFKBIL1, SKIC2, CSNK2B,
PYGB, CEP164, CBLN3, SLC13A4, GEM, HMOX1, WHAMM, PRICKLE2, H2BC15, GJC1, DZIP3, ZNF514, FBF1, PKDREJ, STEAP3, DCUN1D4, CAST, FAM219B, DGKD, SLC25A37, ABL1, PIGY, HCG18, PLIN3, TSC22D1-AS1,
ZNF500, AMDHD2, MAN2C1, TRIM46, ZNF354B, PTPN2, PLXDC1, WIZ, ZNF354A, NAA10, LOC171391, FAM50A, C22orf46P, LRRC59, PKM, SPHK1, MATN1, MAT2A, THAP9-AS1, H1-2, C6orf62, CTSL, LMO4, TRIM52, TCF7,
ZNF174, AP3D1, IMPA2, MYO9A, C6orf47, TRERF1, IPO13, PHF7, NPHP3, NRDC, DDX42, DYRK3, ZNF425, GTF2H4, UVSSA, FIP1L1, TRIM39-RPP21, DCAF6, SRSF4, PDE4A, EP400P1, TJAP1, ELMOD3, ZFP36L1, WDR73,
TRAK1, DUSP19, UBE2G2, EME1, DDIT4, TPTE2P5, H3C2, VESTAR, CLTC, PWP2, USP46-DT, EVA1B, RNF32-DT, POLG2, SASH1, NFATC4, CC2D1B, CEP112, UBE2O, PKD2, EDC3, ARRDC3, GPSM2, TAS2R5, SNX32,
H2AC11, LOC100630918, B4GALT7, AHI1, PTPRG-AS1, BTD, LAPTM4A, BMERB1, ISYNA1, ZNF592, ZMYM6, THSD1, MPZL1, H3C4, DIS3L, WFDC21P, DYNC1H1, EMD, COG1, TAPBP, NCDN, TMEM150A, TRIM37, DNM1P35, LOC283887,
NANP, CORO1C, PARP3, SYNJ1, GOPC, ANKS3, CACNA1C, HHIPL2, CARM1, ULK1, SH3GL1, SMG1, MEX3B, RPTOR, FBXO43, SRP68, APBA3, H2AC7, RPP21, DYNC2I1, TMEM45A, DCBLD1, DEPP1, ZMYND10, COL5A2,
ACOT1, ZNF785, EXOC1, DHX16, COLQ, CEP192, UBE2Q2P1, HSD11B1L, SUMO3, MXRA8, C15orf40, MCTP1, NFIX, DUBR, ARPIN-AP3S2, LINC01547, C22orf23, QRICH2, UBE3C, MTMR11, EOLA2, LRRC74BNL, CCSER2, SUN1, HMGN4,
LRRC37A3, CTBP1-DT, PRDM10, SLC30A4, ARHGAP21, ZYG11B, HYAL3, DND1, E4F1, RAD50, SYNGR3, POFUT2, CRTC3, GALNT11, DOCK3, PPFIBP1, WDR46, ZNF391, LOC100506990, BCKDK, ZNF398, ZNF777, ZNF37A, SH3GLB1, ZKSCAN8,
ULBP1, ZNF839, ARHGAP17, CEMP1, SPATC1L, DST, ZNF358, ZNF10, AKAP13, P3H1, NACC1, LINC01465, C5orf24, EXOC7, TMC7, SOD2, ANKAR, ACOT13, KLF16, POLR2B, BLTP3B, ZKSCAN3, ATP8B3, VGLL4, MATN1-AS1,
GPR108, ZNF625-ZNF20, SEH1L, ZFP90, PBX2, VMA21, HLA-L, AKAP11, VARS1, SNUPN, MYSM1, SYNJ2, MTMR9LP, AP3S2, CEND1, ZNF747, NRP2, IRAK2, HEATR6, ZNF746, TBC1D9B, GTF2F1, C3orf18, NEK11, ZNF846,
ZNF212, BTN2A3P, WHRN, CLCC1, PRECSIT, RFNG, PLOD1, ADPGK-AS1, ZNF512B, MGAT4B, ZBTB9, LINC00115, ERVK13-1, FOSL2, TBC1D32, LINC01128, MIR637, ZDHHC1, LOC100505564, PRRC2A, MIR621, MICA, ABCF2, CHST5, KPNA6,
SLC39A7, LOC100128105, ZBTB8A, ABCC10, LAMB2, BLOC1S4, SLC4A7, ZNF605, ZNF205, SMIM12, SCAMP4, ANKRD40, BTBD2, KRABD3, STX4, ZNF140, FTCD, SNORD52, ANKRD17, TDP2, DHDDS, WEE2-AS1, LOC100506499, AFAP1L1, SCRN2,
DAXX, DOCK6, PGP, ARHGEF10, NDUFV3, LNX1, AHNAK2, REP15, EOLA1-DT, ZNF408, MRPS6, YES1, PRPSAP1, HMG20A, H2AC15, MED26, PTPRS, SDAD1, MAML1, ZNF346, GORASP2, LILRB3, JUN, PNMA2, FNIP1,
ASXL1, DAPK3, ACCS, HSD17B14, GGA3, CLOCK, CRY1, SRD5A3, RRP1, TRIM47, EOLA2-DT, GPRASP1, COX11, SYNC, RSPRY1, RIOX2, CHD2, NUDT13, ZNF318, ST6GALNAC4, TRAPPC10, AFF4, WNK1, SPATA20, PCNX4,
CACNB1, MSH5, CCDC137, HDGFL2, AP1M1, ELOVL5, PPP1R18, SLC36A4, SIK3, SSBP4, UBR2, ZMYM1, EIF2AK4, NEU1, PDE8A, TMEM263, COQ2, KYAT3, MAPK8IP3, TMC3, PRKCA, LOC100507033, TAOK2, ENTPD6, ARFGAP1,
COG6, EME2, AMZ2, EMC3-AS1, ZNF282, SON, SSH1, POLG, CIB1, ZZZ3, MIR761, GPANK1, FAF2, POLR1HASP, DNAAF8, LZTR1, SNHG20, SEPTIN11, CHPF2, SLC25A15, KIF9-AS1, ZNF75A, SNORD48, WBP4, TNPO2,
BRD2, CNEP1R1, IQCC, EFHC1, MSH5-SAPCD1, ENKUR, TRIM27, MFAP2, PRR14, UBN1, BMP2K, HCFC1R1, ARIH1, NUDT3, MBLAC2, ZBTB21, WTAP, ODAD1, CD83, PLPPR2, ZNF251, COMMD4, CSTB, LOC100130691, POMGNT1,
RCN3, TRIM6, PCNT, ATAT1, ADPGK, MTCL1, RRN3P3, TUBB6, FAAP100, WDR55, FBXL12, EEF1AKMT3, SETD1A, TSPAN17, PPP4R4, TIMM29, MIR762, ARHGAP1, KBTBD6, MICALL1, MIR877, TNRC6A, PLPPR3, UAP1, KLHL22,
MRGBP, SNHG12, IRX5, ZNF767P, ARL2BP, RAB31, TTC3, NIM1K, RING1, MNMIP1, CCDC47, RWDD2B, PRC1, KEAP1, H2BC4, ALOX12, STIL, PHYKPL, FBXL2, STARD5, FASTK, ARPIN, SACS, HSF2BP, ZNF768,
ZWILCH, B3GAT2, ARSK, SAMD4A, ZNF688, FAM53A, CEP76, ZC3HAV1L, SEPTIN9, LOC100130219, PXK, TTLL3, LRRC28, KIF13B, NEAT1, LOC652276, EPOR, VARS2, GPX4, ZNF467, FBXO27, PRSS53, DEXI, FHIP2B, MCM3AP,
CEP95, PMS1, LDLRAD3, MEF2A, VPS52, PTPN9, ZNF20, MBD5, LOC100133286, ST3GAL3, SUPT20H, MPC2, MORF4L1, TMED1, SSR4P1, PTPN14, C8orf58, ANK1, CFAP20DC, RNF216, ZACN, CLK3, DDAH2, MLST8, SHOX2,
WNT5B, NMRAL1, KLF6, RUFY2, ZNF598, OVGP1, LRIG2, NUP58, EEIG2, ACTRT3, ZNF771, NDST1, TMEM131, SNORA61, PRMT2, CCDC71, NSMAF, ZNF132, SLC38A2, CRYBG3, ARL4C, NME3, FAM114A1, NELFE, MAN2B1,
H2BC11, WDR45B, AGPAT4, PKD1, KIAA1191, FEM1B, RNF5, NAPG, LRRC73, SIRT7, MTHFD2L, RRAGC, PRKACA, GGCX, TRIM39, TNFSF9, TBC1D8B, FMNL2, SETD4, LSS, SCARB2, MTG2, RRP36, RPS15, LOC100131564,
AGO1, M1AP, SLC35E1, MIR3064, UST, C19orf44, MRC2, CHSY1, H2BC5, RSAD1, NUP85, CBR1, XRCC2, RAET1E-AS1, NOCT, TWSG1, USP32, MALAT1, TRMT1, ZNF497, EDC4, ZBTB11, BRCA2, DLG4, ADAMTSL5,
TTC21A, DCAF4, TICAM2, FJX1, TTLL13, USO1, WDFY2, PFKL, CLBA1, NINL, FHL2, GPR135, ELK3, FAM167B, SRFBP1, NBDY, DPP9, TIAM2, THAP8, ITPRIPL2, ZNF774, PHKG1, CCNI, TTC3P1, ATXN2L,
BCL7C, PRC1-AS1, MRNIP, TMEM259, PLAGL1, EGFL8, TOB2P1, DPP9-AS1, ARHGEF19, EIF3I, GLI1, CACNA1A, NPLOC4, TMLHE, LNPEP, ACTA2, THRAP3, ABCA15P, MTMR4, USP36, ANGPTL4, METTL23, FBXO22, NOTCH4, GADD45GIP1,
LAMA2, CROCCP3, RPAP2, ZYX, MARVELD1, GLS, TXNDC15, MSTO2P, GNG12, COX18, TICRR, USP11, KLF2, MPI, MIER1, ADORA2A, AGPAT1, EXO5, REXO1, TMED7-TICAM2, TAFAZZIN, WAC-AS1, SMAD3, NEXN-AS1, SZT2,
CBY3, CPTP, MIR2277, RAVER1, SAP30, TICAM1, ESS2, TFG, ADAMTS13, WDR25, CCN1, DFFA, TRIP6, SEC31B, MAGED2, ADPRS, LPIN3, SAPCD1, BTN2A1, TRABD2A, GNL2, OPRL1, HCG25, DDX41, RHOQ,
VPS26C, LINC00933, KLHL17, A1BG-AS1, THAP11, NLGN2, CD109, SCMH1, MAP3K2, SLFNL1-AS1, PKD1P1, RRP1B, C19orf12, CCDC17, TOM1L1, STK11, ACOX1, LOC399815, ZNF668, ADHFE1, SMURF2, HCFC1, KIAA0232, JADE1, EFEMP2,
NFIL3, POLR3G, ZNF25, BEND3P3, USP25, TMEM50B, SNORD1A, AMPD2, POFUT4, PEAK1, TBP, KTI12, ZBTB40, ACOT2, LOC100288778, UBR4, CEP135, DNAI4, DTWD2, ZSCAN12, LOC100288123, RYBP, SCARNA15, TPGS1, TRAF1,
GLIS3, SAR1A, RGMB-AS1, ADORA2A-AS1, MAN1A2, ANKRD36, MIR5047, FOXK2, ATG7, CEP63, MSTO1, NME2, PJVK, PCDH12, LRRC42, RAB3B, BRICD5, ZNF274, SCFD2, TUBB, ZFP36L2, USP9X, H4C8, SHC1, MYO9B,
RSPH3, F8, USP14, GAS2L3, ABR, KCNE2, H3C10, TRPS1, ANO7, RXRB, ARB2A, MAP2, MED14, LOC100507053, CUTA, AGO3, ZBTB22, MUTYH, PPFIA3, ZNF23, CFAP58, INPP5E, LSM10, ADCY10, RASA1,
FARSA, HOXC6, KLHL18, ESYT2, TPM4, BAG3, GLT8D1, LINC00667, DZIP1L, GNAL, HSPA1B, TMSB10, FOXD2-AS1, CCDC7, RASD2, ZBTB25, ZNF876P, HELQ, RPGRIP1L, H2AC13, IFT57, NBPF1, C20orf144, ZDHHC8, SPOP,
SLC25A41, DHX38, XPO5, LIMD1, MAP3K12, PRRT2, SMG8, ZEB1, OSBPL6, GPATCH2L, LOC646471, HCG27, NOXRED1, NCEH1, AMZ2P1, FOXJ3, RNF32, METTL22, ZNF433, PHACTR4, MIR3661, COL1A1, ZNHIT6, RB1, CREB3L1,
CENPC, ST20-AS1, LOC100131655, BNIP3L, B4GALT2, TGFB3, CCDC102A, TLCD4-RWDD3, KCTD2, LIMD1-AS1, SIRT3, ABHD8, CCDC150, LOC145783, KRI1, C5orf15, RBM7, ZHX3, ST6GALNAC6, ISCU, NAIF1, CENPBD1P, NAT9, MBLAC1, NUP35,
SYDE1, SCARNA12, ARMH1, UBLCP1, ABRAXAS1, SLC16A1-AS1, RIC8B, CHD9, CHIC2, KLF3-AS1, BMAL2, SNORD18A, USP24, APLF, SH3BP5, MTCP1, ZNF76, NOTCH2, TCAF1, GSPT1, NFE2L1, CAMLG, OCEL1, CALML4, HIVEP2,
SLC66A1, PRELID2, AASDH, LOC729603, DNAJC16, CDC37, CSNK1G2, HSD17B1, FBXO42, UTP11, AMZ1, GATD3, LOC100506486, RRBP1, MRFAP1L1, GOLGA5, RAD54L, CLCN7, SOCS1, ZDHHC18, BIN1, YJU2B, TOGARAM2, SPON2, QTMAN,
RAPGEF1, CIP2A, MAP4K4, DPH3P1, PRR3, COL11A2, NUP54, PNPLA6, DRC2, ITPRIP, RAB24, MBD1, KIF23, PRDM4, OGFR, LOC653160, ZNF844, SNORD103B, SLC6A9, CDK16, LOC100131347, PHF3, THAP7-AS1, MYPOP, ABHD16B,
PTMS, PDE4B, PRICKLE3, SMG1P1, SEC24A, SLC19A1, RHOC, CYBC1, GPR180, UTP18, HS1BP3, CC2D1A, PRSS12, WDR27, TRIT1, LRRC47, ZNF629, MIR1254-1, PHF21A, YIPF2, ZNF263, PPIEL, AIRIM, ADAM17, LMBR1,
MACF1, MTMR6, LOC100507395, H2BC12, RASSF1, APPL2, CLIP2, ARID1B, SLC25A32, FER1L4, FLJ38717, BET1L, RUFY3, MCM3AP-AS1, ST20, LAGE3, PRR11, MTA1, RCAN1, IQSEC2, SOCS6, ITPR1, C1orf216, TYK2, CCDC24,
KLHDC1, LOC399491, SOCS5, C21orf58, KCNQ1OT1, LUC7L3, HSPA2, TMEM240

Low expression (469):
FLCN, ANKRD13A, PRR19, DGCR2, PMVK, PPP1R2, ZCCHC4, NDUFB3, SELENOW, METTL18, OPA1, ATG101, WDR53, TARS1, TST, RAP1B, UBE2I, FASTKD3, ATP13A3, NELFCD, MPST, RPL35A, RNF168, COXFA4, DROSHA,
PAFAH1B3, NCBP2, DNAH11, POLR3K, ATP5F1E, MED10, NDUFA12, TP53INP1, NDUFS4, STK35, HAP1, TSFM, C5orf22, SS18, DGAT2, GOLPH3, PDE4D, TOMM7, SUB1, TYW1, SNRPG, GFM2, SMARCE1, ANAPC4, C1D,
IRAG1, GLMP, RUMY2, OTULIN, WDR70, SNRNP25, PPP1R2B, VIPAS39, MARCHF6, NSUN2, CDCA7L, PEX26, UQCR10, MIR611, VIL1, COX6B1, RPA3, GIN1, ZNF385C, NDUFC2-KCTD14, GPHRA, COX17, FBXO45, TTLL7, PLXNA3,
APOL4, MRPL28, PAK2, NDUFC2, DHX15, MIR632, TMEM258, ATP5F1EP2, MIR641, SUCLG1, SNHG29, CWC15, ACAP2, NIPBL, LIMK2, COX7A2, C21orf91, GABPB1, SKP2, NDUFA3, TAPT1, ANKRD31, CIAO3, ATP6V1E1, BANF1,
COX7B, SNRNP35, KMT5B, CCNT2-AS1, PIGC, UQCRB, MRPS28, SLA2, LOC400590, NDUFA1, CDC26, COMMD7, SH3BP2, TM4SF19-DYNLT2B, MT-TT, KDM2B, GPATCH1, ACAD8, PFDN4, TRMT2B, BID, EXOC6, LEMD3, COX14, RRAGB,
TMEM44-AS1, SENP5, LENG1, DIP2B, SNRPE, VPS11, DRC4, NCBP2AS2, PAPOLG, PEX39, PPP3R1, LOC100507656, ZNG1B, ZNF622, SH3TC1, ATP5MF, SRPRA, COX6A1, PUS3, ZFR, FGD4, TPRKB, AACS, MORF4L2-AS1, AGPAT3,
KGD4, SEM1, FOXRED2, SAXO6, AXIN1, CFAP221, COPZ1, RPL23P8, TMEM253, TMEM41A, MRPS14, SUSD1, MT-TW, RBPJ, SLMO2-ATP5E, ABITRAM, TRMT10A, NT5C1B, TMEM218, TSGA13, NPEPPS, SPCS2P4, PTRHD1, ACMSD, LSG1,
ELOC, FIRRM, TMEM97, TTC5, MIR4700, THYN1, TMEM260, TBC1D19, MAP3K1, NOX1, TRAPPC2L, COMMD8, RUMY4, RPL36A-HNRNPH2, URAHP, METTL26, B3GNT2, TMBIM4, ERCC6, COX7C, MTMR12, CATIP, FCMR, VPS25, STMP1,
RPS29, FRMD4B, HSPE1-MOB4, LRTOMT, QDPR, TASP1, BOLA3, H3-3A, NEK7, PIN4, MDS2, MXD1, SCYL3, COQ3, MTRR, RAB14, RAB40C, SRD5A1, FH, TRIM68, C1QL3, TBC1D7, UBXN7, FAAHP1, RPL39,
CCT5, TRMO, POLR2G, SNRPD3, FLOT2, ACTL6A, URM1, MICOS10-NBL1, MIR922, HNRNPA2B1, MT-TD, VPS50, RASSF3, PCBP1, RPS27A, IMPDH1, MAGOHB, DAP3, TRAPPC8, NSUN3, DPM1, LMTK2, RTF2, LCK, UBE2N,
MRPL47, COPG2, HNRNPH2, RNF125, DYNLT2B, CCNE2, MT-TK, UMAD1, SLC39A5, CDK1, HMBS, TXNIP, SNRNP27, SRP14, PGBD2, SMIM20, RAE1, LOC100133315, SLC12A7, PFDN5, ATPSCKMT, NUP155, RUBCN, SPRING1, KRTCAP3,
ZNF552, MIR4723, TTC23, NAP1L4, COA6, FAM107B, MT-TR, PRKCD, INIP, SOX4, MT-TH, TMBIM6, SECISBP2, SLC2A9, CATSPERH, LONRF3, STIM2, PDIK1L, TOR2A, PET100, PECR, TOMM20, TAPT1-AS1, ANAPC15, WASHC1,
SNORA32, LOC645405, RPL30, MRPL48, TMEM209, SREK1IP1, NUDT4B, MCCC1, KANSL2, PRDX2, HDAC2, CIMIP7, TRAPPC13, LSM3, CD302, HSPE1, PBRM1, CTR9, MYB, EIF2A, RBIS, NDUFB4, SMIM26, RMDN3, ARHGAP18,
DMAC2, RPS23, CHRD, GATC, PSMC2, COPS9, BCAN, SMG7, ATP5ME, RPS27L, PACRGL, GGCT, MIR3917, ANKRA2, WASH2P, TSPAN18, UGP2, MRPL16, LAP3, BLOC1S1, MT-TF, LOC100132272, PCYT1A, PTER, HSD17B10,
SNORD49B, ZNF202, DLD, APOC1, GAB3, COPS5, RABGGTA, RAD9B, NDUFA2, EEF1D, LOC440600, RSPH9, PLEKHM3, RBM18, FERMT3, PUS10, CHEK1, NCKAP1L, PLXNA2, SLC4A1AP, MEGF9, DCTN6, PEX19, TRIAP1, LY75-CD302,
OXR1, MTAP, LCORL, CXXC5, STAT5A, EI24, LRP5, NUP133, JMJD8, MIR4426, EEF1E1, C12orf76, ABCC6, ANAPC10, ASB3, TENT4A, TTN-AS1, TMEM45B, SLC5A10, HIP1R, WNK4, UQCC3, ZDHHC13, VAMP5, NRL,
RNFT2, PLXNB1, ATP5MK, PSMA2, MRS2, PMPCB, GNPAT, RBX1, NCAPG, CNFN, GPR75-ASB3, CD22, COX8A, MRPL33, MYBPC3, RPS26, HADH, CASP4, ARPC5, SEPSECS-DT, NAA38, MMAB, CRHR1, SH3BP1, HSPA8,
SDHA, NDUFB5, ZDHHC6, DNMT3A, PPP4R3B, ARF3, PCNA, SRXN1, ATP5MJ, PAK1, MED17, BSX, LMBRD2, SIRAL1, C2CD2L, LIG3, MIR3682, LSM6, ARF1, CSTF2, SERPINB1, MT-TI, AMPD3, KCNIP4, PRPS2,
AP2S1, UBE2F, C17orf75, SNORA8, MANEAL, OPN3, ZNF678, VPS29, SPCS2, ZNHIT3, TSG101, WWP2, LUC7L, STUB1, TSR2, LOC644936, MIR3655, ATP5MF-PTCD1, C1GALT1C1

Gene list: SUM 1315M02
cell line derived from breast (Klijn et al., Nat. Biotechnol., 2015)
